Gene set: positive regulation of cell differentiation
Species: Homo sapiens
Database: Harmonizome dataset GO Biological Process Annotations 2015
Description: Any process that activates or increases the frequency, rate or extent of cell differentiation. (Gene Ontology, GO_0045597)
Link: http://amigo.geneontology.org/amigo/term/GO:0045597
Set type: biological process

Genes (709):
AAMDC, ABL1, ABL2, ACIN1, ACSL6, ACTR3, ACVR1, ACVR1B, ACVR2A, ACVR2B, ACVRL1, ADA, ADAM8, ADAMTS20, ADAMTS9, ADCYAP1, ADIG, ADIPOQ, ADIRF, ADM, ADRA2B, ADRA2C, ADRB1, AGT, AGTR1,
AHI1, AKAP6, AKT1, ALOX12, ALOX15B, AMIGO1, ANAPC2, ANKRD1, ANKRD54, AP3B1, AP3D1, APC, APOA1, APOB, APOE, ARHGAP35, ARHGDIA, ARHGEF7, ARNT, ARPC2, ARSB, ASB4, ASCL1, ASPA, ASPM,
ASXL2, ATF1, ATOH1, ATP11C, ATP6AP1, ATP8A2, ATRAID, AURKA, AVIL, AXIN2, AXL, B4GALT1, BAD, BAMBI, BAX, BCL2, BCL6, BCL9L, BDNF, BEND6, BIN1, BLOC1S5, BLOC1S6, BMAL1, BMP10,
BMP2, BMP4, BMP5, BMP6, BMP7, BMPR1A, BMPR1B, BMPR2, BNIP2, BOC, BRAF, BRINP1, BRINP2, BRINP3, BTC, BTG1, BTK, C1QBP, CA2, CALR, CAMK1, CAMK1D, CAMK2B, CAPRIN1, CAPRIN2,
CARM1, CARMIL1, CARMIL2, CASP8, CAV3, CBFA2T2, CCL19, CCN1, CCN2, CCR1, CD101, CD24, CD27, CD276, CD34, CD36, CD46, CD53, CD74, CD80, CD83, CD86, CDC42, CDC50A, CDH15,
CDH2, CDH4, CDKL3, CDKL5, CDKN2B, CDON, CDX2, CEBPA, CEBPB, CIB1, CLCF1, CLIC1, CMKLR1, CNR1, CNTN1, COBL, COL1A1, CPEB3, CRB2, CREB1, CREBL2, CRP, CRX, CSF1, CSF2,
CSF3, CTHRC1, CTNNA1, CTNNA2, CTNNB1, CTNNBIP1, CUL7, CUX1, CUX2, CXCL12, CXCL9, CXCR4, CYB5D2, CYP26B1, CYP27B1, DAB1, DAB2, DAB2IP, DACT1, DCC, DCSTAMP, DCT, DDR2, DICER1, DISC1,
DIXDC1, DKK1, DKKL1, DLX5, DMBT1, DMRTA2, DMTN, DNMT3B, DPYSL3, DRD2, DSCAM, DUOXA1, DVL1, ECT2, EDN1, EFNB2, EGR3, EHD1, EHD2, ELL3, ENC1, EOMES, EPB41L5, EPHA3, EPHA4,
EPHB2, EPO, ETS1, ETV2, ETV5, EZH2, FADD, FAM20C, FBN2, FBXW8, FES, FEZ1, FEZF1, FEZF2, FGA, FGB, FGF18, FGF2, FGFR1, FGFR3, FGG, FIG4, FKBP1B, FLNA, FLT3LG,
FN1, FNDC5, FOS, FOXA1, FOXA2, FOXC1, FOXJ1, FOXO3, FOXP3, FRZB, FYN, FZD3, GAS6, GATA1, GATA2, GATA3, GATA4, GATA6, GCNT2, GDF15, GDF2, GDF5, GDF6, GDF7, GDNF,
GDPD5, GFAP, GFI1, GJA1, GLI2, GLI3, GLIPR2, GNAS, GOLGA4, GPC1, GPER1, GPR68, GPRASP3, GPRC5B, GREM1, GRM5, GSK3B, GSX2, HAP1, HAX1, HDAC2, HES1, HEY1, HEYL, HGF,
HIF1A, HIF1AN, HLA-G, HLX, HMG20B, HMGB2, HOPX, HOXA11, HOXA5, HOXB4, HOXD11, HOXD3, HSF4, HTR2A, HTR2C, ID2, ID4, IFITM1, IFNG, IGF1, IGFBP3, IHH, IKZF1, IL12A, IL12B,
IL12RB1, IL13, IL15, IL17A, IL1RAPL1, IL2, IL20, IL21, IL23A, IL23R, IL2RA, IL3, IL34, IL36B, IL36R, IL4, IL4R, IL5, IL6, IL6R, IL6ST, IL7, IL7R, ILK, INHBA,
INS, INSM1, IRX3, ISG15, ISLR2, IST1, ITGA3, ITGB1, ITPKA, ITPKB, JAG1, JAK2, JUN, JUNB, JUND, KATNB1, KCTD11, KDF1, KDM1A, KDR, KIDINS220, KIT, KITLG, KLF10, KLF5,
KMT2E, LCK, LEF1, LEP, LHX1, LIF, LIG4, LIMK1, LIMS1, LIN28A, LMO3, LOXL2, LPAR1, LPAR3, LPL, LRP5, LRP8, LTA, LTBP3, LTF, LTK, LYN, MACF1, MACROH2A1, MACROH2A2,
MAGI2, MAML1, MAMSTR, MAN2A1, MAP1B, MAP2K1, MAP2K6, MAPK11, MAPK12, MAPK14, MAPK8IP3, MAPK9, MAPT, MARK2, MED1, MEDAG, MEF2A, MEF2C, MEGF8, MEN1, MESP1, METRN, METRNL, MMD, MMD2,
MOB2, MORF4L2, MSR1, MSX2, MTOR, MYADM, MYB, MYF5, MYF6, MYLK3, MYOC, MYOCD, MYOD1, MYOG, NAP1L2, NCKAP1L, NCOA1, NCOA3, NDEL1, NDNF, NDRG4, NEFL, NEGR1, NEK5, NELL1,
NEO1, NET1, NEURL1, NEUROD1, NEUROD2, NEUROD4, NEUROG1, NEUROG2, NEUROG3, NF2, NFKB1, NGF, NGFR, NKAP, NKX2-2, NKX2-5, NKX6-1, NKX6-2, NLGN1, NOCT, NOTCH1, NPNT, NPPC, NPTN, NRCAM,
NRG1, NRP1, NSMF, NTF3, NTN1, NTN3, NTRK1, NTRK2, NTRK3, NUMB, NUMBL, OBSL1, OCSTAMP, OGT, OLFM1, OLFM4, OLIG2, OPRM1, OTP, PA2G4, PACSIN1, PAFAH1B1, PAK3, PALM, PAX2,
PAX4, PAX6, PAX8, PCID2, PDE3A, PDE5A, PDLIM7, PF4, PHOX2B, PIAS1, PKDCC, PLA2G10, PLA2G2A, PLAG1, PLCB1, PLK5, PLXNB1, PLXNB2, PNP, POR, POU4F2, PPARD, PPARG, PPARGC1B, PPP2R3C,
PRDM1, PREX1, PRKCA, PRKCH, PRKCI, PRKCZ, PRKD1, PROM1, PROX1, PRPF19, PSEN1, PTGS2, PTK2B, PTK6, PTK7, PTPRD, RAB11A, RAB7B, RAC1, RAC3, RAMP2, RAP1A, RAPGEF1, RAPGEF2, RARA,
RARB, RARRES2, RB1, RBM4, RBPJ, RCOR1, RELA, RELN, RET, RFX3, RGCC, RGS14, RGS6, RHOA, RIPK1, RIPK2, RND2, RNF112, ROBO1, ROBO2, RPS6KA1, RPS6KA3, RREB1, RUNX1, RUNX2,
S100A10, S1PR2, SALL1, SART1, SASH3, SCARF1, SCGB3A1, SCIN, SCN1B, SEMA3A, SEMA4D, SEMA5A, SEMA7A, SERPINB3, SERPINE2, SERPINF1, SERPINF2, SETD3, SETX, SEZ6, SFN, SFRP1, SFRP2, SFRP4, SH3PXD2B,
SHANK1, SHANK3, SHH, SHOX2, SIRT2, SKIL, SLIT2, SMAD1, SMAD2, SMAD3, SMAD4, SMAD5, SMAD9, SMAP1, SMARCD3, SMO, SMYD1, SNAI1, SNAI2, SNW1, SNX3, SOCS3, SOCS5, SOX10, SOX11,
SOX17, SOX2, SOX5, SOX6, SOX8, SOX9, SP7, SPAG9, SPDEF, SPEN, SPHK1, SRF, SRGAP2C, SS18L1, STAR, STAT5A, STAT5B, STK11, STK25, STMN2, SUCO, SULT1E1, SYK, TACSTD2, TAL1,
TBX1, TBX5, TCF12, TCF3, TCF4, TEAD3, TENM3, TENM4, TESC, TESPA1, TGFB1, TGFB1I1, TGFB2, TGFB3, TGFBR2, TGIF1, THPO, THRA, TIAM1, TIMP2, TLE6, TLR2, TMEM100, TMEM64, TNF,
TNFRSF12A, TNFSF11, TNFSF14, TNFSF4, TNFSF9, TP63, TP73, TPH1, TRAF6, TRIM16, TRIM32, TRIM67, TRIOBP, TRPV2, TSHZ3, TSPO, TWF2, TWIST1, UBE2V2, UTS2, VDR, VEGFA, VEGFC, VHL, VLDLR,
VNN1, VSIR, VWC2, VWC2L, WIF1, WNT10B, WNT3, WNT3A, WNT4, WNT5A, WNT5B, WNT7B, WNT9A, WWTR1, XBP1, XRCC2, XRCC4, XRCC5, XRCC6, YAP1, ZAP70, ZBTB1, ZBTB16, ZBTB46, ZC3H12A,
ZEB1, ZEB2, ZHX3, ZNF16, ZNF268, ZNF335, ZNF385A, ZNF488, ZNF703
